# limited scleroderma

Organism: Saccharomyces cerevisiae S288C
Source: Alliance of Genome Resources disease annotations
Evidence codes: IEA electronic annotation

The least progressive form of SYSTEMIC SCLERODERMA with skin thickening restricted to the face, neck and areas distal to the elbows and/or knees, sparing the trunk. The CREST SYNDROME is a form of limited scleroderma.

Associated genes (1):
- TOP2 (DNA topoisomerase 2): implicated via orthology, IEA based on TOP2A (Hsa)

Further genes annotated to more specific terms (1):
- MIF2 (Mif2p)

Identifier: DOID:1577
Synonyms: limited cutaneous systemic sclerosis; limited systemic scleroderma; limited systemic sclerodermas; limited systemic sclerosis
Parent terms: is a systemic scleroderma
Child terms with annotated genes: CREST syndrome (1)
